Organism: Homo sapiens
Source: GenCC gene-disease validity submissions

Genes (1):
- IRF2BP2 (interferon regulatory factor 2 binding protein 2): limited (autosomal dominant, Ambry Genetics); limited (autosomal dominant, ClinGen) PMID:21576369 PMID:27016798; limited (unknown, Labcorp Genetics (formerly Invitae)) PMID:27016798 PMID:29867916; strong (autosomal dominant, PanelApp Australia) PMID:27016798 PMID:32048120; 1 more

Disease: immunodeficiency, common variable, 14
Identifier: MONDO:0054691
